# alpha-L-arabinofuranosidase activity

Organism: Sus scrofa
Source: Gene Ontology annotations
Aspect: molecular function
Evidence codes: IEA electronic annotation

Catalysis of the hydrolysis of terminal non-reducing alpha-L-arabinofuranoside residues in alpha-L-arabinosides.

Genes annotated directly (2):
- OTOG (otogelin): enables, IEA
- OTOGL (otogelin like): enables, IEA

Identifier: GO:0046556
Synonyms: polysaccharide alpha-L-arabinofuranosidase activity
Parent terms: is a hydrolase activity, hydrolyzing O-glycosyl compounds
